N-chloromethyl-brucine
Homo sapiens, Probes & Drugs

Targets (5):
- CHRM1 (cholinergic receptor muscarinic 1): allosteric modulator; biochemical pActivity 4.1
- CHRM2 (cholinergic receptor muscarinic 2): allosteric modulator; biochemical pActivity 4.6
- CHRM3 (cholinergic receptor muscarinic 3): allosteric modulator
- CHRM4 (cholinergic receptor muscarinic 4): neutral; biochemical pActivity 4.4
- CHRM5 (cholinergic receptor muscarinic 5): allosteric modulator; biochemical pActivity 4.4
